Organism: Homo sapiens
Source: Harmonizome dataset PFOCR Pathway Figure Associations 2024
Set type: pathway
Association: protein-pathway associations extracted from figures in published literature
Measurement: association by literature curation

Genes (15):
- ACE (angiotensin I converting enzyme)
- ADRB2 (adrenoceptor beta 2)
- AGT (angiotensinogen)
- BCL2L11 (BCL2 like 11)
- CDKN2A (cyclin dependent kinase inhibitor 2A)
- EGF (epidermal growth factor)
- F2 (coagulation factor II, thrombin)
- HRH1 (histamine receptor H1)
- MAPK14 (mitogen-activated protein kinase 14)
- MAPK3 (mitogen-activated protein kinase 3)
- MAPK8 (mitogen-activated protein kinase 8)
- MMP3 (matrix metallopeptidase 3)
- TGM2 (transglutaminase 2)
- TGM3 (transglutaminase 3)
- YBX1 (Y-box binding protein 1)

Gene set: PMC10377462__F10
Molecular Basis of Transglutaminase-2 and Muscarinic Cholinergic Receptors in Experimental Myopia: A Target for Myopia Treatment (Pathway Figure Optical Character Recognition, )
Study: PMC10377462
Link: https://pfocr.wikipathways.org/figures/PMC10377462__F10.html
